Organism: Rattus norvegicus
Source: Rat Genome Database disease ontology annotations
Evidence codes: IEP expression pattern; ISO sequence orthology

Genes annotated directly (3):
- Akap5 (A-kinase anchoring protein 5): IEP PMID:12542670
- Cnnm2 (cyclin and CBS domain divalent metal cation transport mediator 2): ISO from CTD PMID:23027747
- Gnas (GNAS complex locus): ISO from ClinVar PMID:11784876

Disease: Tetany
A disorder characterized by muscle twitches, cramps, and carpopedal spasm, and when severe, laryngospasm and seizures. This condition is associated with unstable depolarization of axonal membranes, primarily in the peripheral nervous system. Tetany usually results from HYPOCALCEMIA or reduced serum levels of MAGNESIUM that may be associated with HYPERVENTILATION; HYPOPARATHYROIDISM; RICKETS; UREMIA; or other conditions. (From Adams et al., Principles of Neurology, 6th ed, p1490)
Identifier: DOID:9008449
Synonyms: Neonatal Tetanies; Neonatal Tetany; Spasmophilia; Spasmophilias; Tetanies; Tetanilla
Parent terms: is a Neuromuscular Manifestations; is a Hypocalcemia
